Transcription factor: dpn (deadpan)
Species: Drosophila melanogaster
Database: TFLink, small- and large-scale evidence

Targets (28):
- Asator (asator)
- Boot (Bootlegger)
- CG13016 (uncharacterized protein)
- CG13018 (uncharacterized protein)
- CG1602 (uncharacterized protein)
- CG32982 (uncharacterized protein)
- CG5611 (uncharacterized protein)
- CHMP2B (Charged multivesicular body protein 2b)
- Ciao1 (Ciao1)
- erm (earmuff)
- for (foraging)
- fray (frayed)
- HmgZ (HMG protein Z)
- HPS1 (Hermansky-Pudlak Syndrome 1)
- l(2)gd1 (lethal (2) giant discs 1)
- Mtl (Mig-2-like)
- PIG-G (Phosphatidylinositol glycan anchor biosynthesis class G)
- PlexA (Plexin A)
- plexA-RB
- px (plexus)
- px-RC
- Reps (RALBP1 associated Eps domain containing)
- Rnf11 (Ring finger protein 11)
- RpS3A (Ribosomal protein S3A)
- Sox102F (Sox102F)
- Sxl (Sex lethal)
- Tcs5 (Threonyl-carbamoyl synthesis 5)
- Zip102B (Zinc/iron regulated transporter-related protein 102B)
